Organism: Saccharomyces cerevisiae S288C
Source: Saccharomyces Genome Database phenotype annotations

Genes whose perturbation gives this phenotype (43):
- CDS1 (phosphatidate cytidylyltransferase): overexpression, classical genetics, YNB PMID:31814106
- SWM2 (Swm2p): null, systematic mutation set PMID:19054128
- TIP41 (Tip41p): null, systematic mutation set PMID:19054128
- RRG7 (Rrg7p): overexpression, systematic mutation set, abrogates toxicity PMID:27693355
- CHO1 (CDP-diacylglycerol-serine O-phosphatidyltransferase): overexpression, classical genetics, YNB PMID:31814106
- MDJ1 (Mdj1p): null, classical genetics PMID:25613285
- FZO1 (mitofusin): overexpression, systematic mutation set, abrogates toxicity PMID:27693355
- CDC45 (DNA replication initiation factor CDC45): null, heterozygous diploid, highly resistant to hyperosmotic stress PMID:37907194
- STL1 (glucose-inactivated glycerol proton symporter STL1): reduction of function, classical genetics PMID:39679667
- UBC9 (E2 SUMO-conjugating protein UBC9): conditional, classical genetics, permissive temperature (28°C) PMID:20504900
- GSP1 (Ran GTPase GSP1): conditional, classical genetics, permissive temperature (27°C), growth is better than cells grown under normal conditions, and slightly better than wt on high salt  PMID:31372715
- PET111 (Pet111p): overexpression, systematic mutation set, abrogates toxicity PMID:27693355
- PNG1 (peptide-N4-(N-acetyl-beta-glucosaminyl)asparagine amidase): overexpression, systematic mutation set, abrogates toxicity PMID:27693355
- MSG5 (tyrosine/serine/threonine protein phosphatase MSG5): overexpression, systematic mutation set, abrogates toxicity PMID:27693355
- ALD6 (aldehyde dehydrogenase (NADP(+)) ALD6): null, systematic mutation set PMID:19054128
- TOR1 (phosphatidylinositol kinase-related protein kinase TOR1): null, classical genetics PMID:19424415
- MIX23 (Mix23p): overexpression, systematic mutation set, abrogates toxicity PMID:27693355
- SKY1 (serine/threonine protein kinase SKY1): null, systematic mutation set PMID:19054128
- ERV1 (flavin-linked sulfhydryl oxidase): overexpression, systematic mutation set, abrogates toxicity PMID:27693355
- KDX1 (putative protein kinase KDX1): null, systematic mutation set PMID:19054128
- PRO1 (glutamate 5-kinase): null, systematic mutation set PMID:19054128
- HDA1 (histone deacetylase HDA1): null, classical genetics, increased resistance to high concentrations of NaCl PMID:33790287
- YPR096C (uncharacterized protein): null, classical genetics PMID:37164009
- GTS1 (Gts1p): overexpression, systematic mutation set, abrogates toxicity PMID:27693355
- ENA1 (Na(+)/Li(+)-exporting P-type ATPase ENA1): overexpression, classical genetics, integration of a single copy of S288C's functional ENA1 gene increases the strains resistance to NaC PMID:40317084; unspecified, classical genetics, changing Phe 860 in the Σ1278b protein to Ser, the residue found at this position in most yeast stra PMID:40317084
- COX11 (Cox11p): overexpression, systematic mutation set, abrogates toxicity PMID:27693355
- GCN1 (Gcn1p): null, classical genetics PMID:11408481
- MRPS12 (mitochondrial 37S ribosomal protein uS12m MRPS12): null, systematic mutation set PMID:19054128
- TRM44 (tRNA (uracil) methyltransferase): overexpression, systematic mutation set, abrogates toxicity PMID:27693355
- HOC1 (alpha-1,6-mannosyltransferase): null, systematic mutation set PMID:19054128
- AIM34 (Aim34p): overexpression, systematic mutation set, abrogates toxicity PMID:27693355
- UBP6 (ubiquitin-specific protease UBP6): null, systematic mutation set PMID:19054128
- RAS2 (Ras family GTPase RAS2): null, classical genetics PMID:19424415
- RPL19A (60S ribosomal protein eL19 RPL19A): reduction of function, classical genetics PMID:27038511
- ATE1 (arginyltransferase): null, classical genetics PMID:27685622
- CCT6 (chaperonin-containing T-complex subunit CCT6): conditional, classical genetics, permissive temperature (30°C), osmotic remedial PMID:9409825; reduction of function, classical genetics, osmotic remedial PMID:9409825
- AUR1 (inositol phosphorylceramide synthase): overexpression, classical genetics PMID:16879426
- SCH9 (serine/threonine protein kinase SCH9): null, classical genetics PMID:19424415
- VPS74 (Vps74p): null, classical genetics PMID:25613285
- YOR097C (uncharacterized protein): overexpression, systematic mutation set, abrogates toxicity PMID:27693355
- MCM7 (DNA replication licensing factor MCM7): null, heterozygous diploid, highly resistant to hyperosmotic stress PMID:37907194
- MRX4 (Mrx4p): overexpression, systematic mutation set, abrogates toxicity PMID:27693355
- NPP2 (nucleotide diphosphatase/phosphodiesterase NPP2): null, classical genetics PMID:16278456

Phenotype: hyperosmotic stress resistance: increased (sodium chloride)
Parent terms: is a hyperosmotic stress resistance: increased
